# NIFK-AS1

Organism: Homo sapiens
Source: Enrichr library lncHUB lncRNA Co-Expression
Set type: genes whose expression correlates most with the named gene across public RNA-seq samples
Resource: https://amp.pharm.mssm.edu/lnchub/

Genes (100):
- ALKBH2 (alkB homolog 2, alpha-ketoglutarate dependent dioxygenase)
- ATG10 (autophagy related 10)
- BANF1 (barrier to autointegration nuclear assembly factor 1)
- C11orf98 (chromosome 11 open reading frame 98)
- C18ORF21
- C2orf76 (chromosome 2 open reading frame 76)
- CCDC73 (coiled-coil domain containing 73)
- CMSS1 (cms1 ribosomal small subunit homolog)
- COA5 (cytochrome c oxidase assembly factor 5)
- CPSF3 (cleavage and polyadenylation specific factor 3)
- CRIPT (CXXC repeat containing interactor of PDZ3 domain)
- CSNK2B (casein kinase 2 beta)
- CWC15 (CWC15 spliceosome associated protein)
- DGUOK (deoxyguanosine kinase)
- DPH5 (diphthamide biosynthesis 5)
- DPY30 (dpy-30 histone methyltransferase complex regulatory subunit)
- E2F5 (E2F transcription factor 5)
- EIF3M (eukaryotic translation initiation factor 3 subunit M)
- EXOSC1 (exosome component 1)
- EXOSC5 (exosome component 5)
- EXOSC8 (exosome component 8)
- FAU (FAU ubiquitin like and ribosomal protein S30 fusion)
- GADD45GIP1 (GADD45G interacting protein 1)
- GEMIN6 (gem nuclear organelle associated protein 6)
- HIKESHI (heat shock protein nuclear import factor hikeshi)
- ILKAP (ILK associated serine/threonine phosphatase)
- IMP4 (IMP U3 small nucleolar ribonucleoprotein 4)
- LIPT1 (lipoyltransferase 1)
- LSM2 (LSM2 homolog, U6 small nuclear RNA and mRNA degradation associated)
- LSM5 (LSM5 homolog, U6 small nuclear RNA and mRNA degradation associated)
- LYAR (Ly1 antibody reactive)
- LYRM4 (LYR motif containing 4)
- MAGOH (mago homolog, exon junction complex subunit)
- MCMDC2 (minichromosome maintenance domain containing 2)
- METTL5 (methyltransferase 5, N6-adenosine)
- MITD1 (microtubule interacting and trafficking domain containing 1)
- MIX23 (mitochondrial matrix import factor 23)
- MRPL52 (mitochondrial ribosomal protein L52)
- MRPS21 (mitochondrial ribosomal protein S21)
- MRPS5 (mitochondrial ribosomal protein S5)
- MRPS9 (mitochondrial ribosomal protein S9)
- MRTO4 (MRT4 homolog, ribosome maturation factor)
- NCBP2AS2 (NCBP2 antisense 2 (head to head))
- NELFE (negative elongation factor complex member E)
- NIFK (nucleolar protein interacting with the FHA domain of MKI67)
- NOL7 (nucleolar protein 7)
- NOP56 (NOP56 ribonucleoprotein)
- NOP58 (NOP58 ribonucleoprotein)
- NUP35 (nucleoporin 35)
- NUTF2 (nuclear transport factor 2)
- PA2G4 (proliferation-associated 2G4)
- PCGF1 (polycomb group ring finger 1)
- PFDN4 (prefoldin subunit 4)
- PFDN6 (prefoldin subunit 6)
- POLR1C (RNA polymerase I and III subunit C)
- POLR1H (RNA polymerase I subunit H)
- POLR2D (RNA polymerase II subunit D)
- POLR2J (RNA polymerase II subunit J)
- PPIH (peptidylprolyl isomerase H)
- PRR3 (proline rich 3)
- RBIS (ribosomal biogenesis factor)
- RBMX2 (RNA binding motif protein X-linked 2)
- RNF25 (ring finger protein 25)
- RP9 (RP9 pre-mRNA splicing factor)
- RPF2 (ribosome production factor 2 homolog)
- RPL14 (ribosomal protein L14)
- RPL24 (ribosomal protein L24)
- RPL27 (ribosomal protein L27)
- RPL27A (ribosomal protein L27a)
- RPL31 (ribosomal protein L31)
- RPL35 (ribosomal protein L35)
- RPL37 (ribosomal protein L37)
- RPL37A (ribosomal protein L37a)
- RPL38 (ribosomal protein L38)
- RPL4 (ribosomal protein L4)
- RPP30 (ribonuclease P/MRP subunit p30)
- RPP40 (ribonuclease P/MRP subunit p40)
- RPS17 (ribosomal protein S17)
- RPS25 (ribosomal protein S25)
- RPS27A (ribosomal protein S27a)
- SARNP (SAP domain containing ribonucleoprotein)
- SCNM1 (sodium channel modifier 1)
- SF3B6 (splicing factor 3b subunit 6)
- SLIRP (SRA stem-loop interacting RNA binding protein)
- SNRPA (small nuclear ribonucleoprotein polypeptide A)
- SNRPB2 (small nuclear ribonucleoprotein polypeptide B2)
- SNRPC (small nuclear ribonucleoprotein polypeptide C)
- SNRPD1 (small nuclear ribonucleoprotein D1 polypeptide)
- SSB (small RNA binding exonuclease protection factor La)
- SSBP1 (single stranded DNA binding protein 1)
- SURF2 (surfeit 2)
- TIGD1 (tigger transposable element derived 1)
- TIMM9 (translocase of inner mitochondrial membrane 9)
- TPRKB (TP53RK binding protein)
- TRMT112 (tRNA methyltransferase activator subunit 11-2)
- TSLIG1 (tRNA splicing ligase complex subunit 1)
- TSN (translin)
- WDR75 (WD repeat domain 75)
- ZC3H8 (zinc finger CCCH-type containing 8)
- ZNF90 (zinc finger protein 90)
